GGCX (Homo sapiens): relations recorded in MSigDB transcription factor motif sets

GGCX has its expression controlled by HNF1A; PAX4; ZBTB18.